microRNA set: NDRG2
Species: Homo sapiens
Database: miEAA, miRTarBase mature

microRNAs (5):
hsa-miR-145-5p, hsa-miR-181c-5p, hsa-miR-301a-5p, hsa-miR-301b-5p, hsa-miR-650
